GW440139A
Homo sapiens, DSigDB

Evidence: kinase inhibitor profiling, GSK panel

Targets (19):
- ABL1 (ABL proto-oncogene 1, non-receptor tyrosine kinase): 4.46% of control activity at 0.1uM; 6.45% of control activity at 0.1uM; 6.43% of control activity at 0.1uM; 5.28% of control activity at 0.1uM
- ABL2 (ABL proto-oncogene 2, non-receptor tyrosine kinase): 4.28% of control activity at 1uM
- EGFR (epidermal growth factor receptor): 11.25% of control activity at 0.1uM; 8.1% of control activity at 1uM; 2.17% of control activity at 1uM
- EPHA3 (EPH receptor A3): 12.49% of control activity at 1uM
- EPHA4 (EPH receptor A4): 8.76% of control activity at 0.1uM; 9.06% of control activity at 1uM
- EPHB2 (EPH receptor B2): 9.51% of control activity at 0.1uM; 8.1% of control activity at 1uM
- EPHB4 (EPH receptor B4): 12.66% of control activity at 0.1uM; 4.88% of control activity at 1uM
- FLT1 (fms related receptor tyrosine kinase 1): 4.35% of control activity at 1uM
- FLT4 (fms related receptor tyrosine kinase 4): 11.21% of control activity at 1uM
- FYN (FYN proto-oncogene, Src family tyrosine kinase): 11.49% of control activity at 1uM
- HCK (HCK proto-oncogene, Src family tyrosine kinase): 12.1% of control activity at 1uM
- KDR (kinase insert domain receptor): 6.48% of control activity at 1uM
- LYN (LYN proto-oncogene, Src family tyrosine kinase): 8.11% of control activity at 1uM; 5.67% of control activity at 1uM
- PDGFRA (platelet derived growth factor receptor alpha): 10.45% of control activity at 1uM; 3.76% of control activity at 1uM; -5.08% of control activity at 1uM
- PDGFRB (platelet derived growth factor receptor beta): 12.99% of control activity at 1uM
- PTK6 (protein tyrosine kinase 6): 3.12% of control activity at 1uM
- RET (ret proto-oncogene): 7.71% of control activity at 0.1uM; 6.54% of control activity at 1uM; 10.25% of control activity at 1uM
- SRC (SRC proto-oncogene, non-receptor tyrosine kinase): 9.61% of control activity at 1uM
- YES1 (YES proto-oncogene 1, Src family tyrosine kinase): 9.26% of control activity at 1uM
